Organism: Rattus norvegicus
Source: Alliance of Genome Resources disease annotations
Evidence codes: IEA electronic annotation

Associated genes (1):
- Pex26 (peroxisomal biogenesis factor 26): implicated via orthology, IEA based on PEX26 (Hsa)

Disease: peroxisome biogenesis disorder 7B
A peroxisomal biogenesis disorder that is characterized by the overlapping phenotypes of neonatal adrenoleukodystrophy and infantile Refsum disease and that has material basis in homozygous or compound heterozygous mutation in the PEX26 gene on chromosome 22q11.21.
Identifier: DOID:0081436
Synonyms: PBD7B
Parent terms: is a autosomal recessive disease; is a peroxisomal biogenesis disorder
